Relations of Homo sapiens DUX4L9 in curated interaction databases, through Pathway Commons

DUX4L9 interacts with ACTA1 (IntAct/BioGRID) [PMID 26816005]; ACTA2 (BioGRID) [PMID 26816005]; ACTN3 (IntAct/BioGRID) [PMID 26816005]; AP2B1 (IntAct) [PMID 35044719]; ARF4 (IntAct/BioGRID) [PMID 26816005]; ATF1 (BioGRID) [PMID 26816005]; C1QBP (IntAct/BioGRID) [PMID 26816005]; CCT2 (IntAct/BioGRID) [PMID 26816005]; CCT3 (BioGRID) [PMID 26816005]; CCT4 (BioGRID) [PMID 26816005]; CCT5 (IntAct/BioGRID) [PMID 26816005]; CCT7 (BioGRID) [PMID 26816005]; CKM (IntAct) [PMID 26816005]; COQ10B (IntAct) [PMID 26816005]; DDX5 (IntAct/BioGRID) [PMID 26816005]; DES (IntAct/BioGRID) [PMID 26816005]; EIF4A1 (BioGRID) [PMID 26816005]; FHL3 (IntAct/BioGRID) [PMID 26816005]; FUS (IntAct/BioGRID) [PMID 26816005]; GPC1 (IntAct) [PMID 26816005]; HMGA2 (IntAct/BioGRID) [PMID 26816005]; HSP90B1 (BioGRID) [PMID 26816005]; IPO13 (IntAct/BioGRID) [PMID 26816005]; LDHA (IntAct/BioGRID) [PMID 26816005]; LDHB (IntAct/BioGRID) [PMID 26816005].
DUX4L9 interacts with MDH2 (BioGRID) [PMID 26816005]; MSS51 (IntAct/BioGRID) [PMID 26816005]; MYH2 (IntAct/BioGRID) [PMID 26816005]; NDUFB10 (IntAct/BioGRID) [PMID 26816005]; NR5A1 (IntAct) [PMID 26816005]; PCBP1 (IntAct/BioGRID) [PMID 26816005]; PCBP2 (IntAct/BioGRID) [PMID 26816005]; PHGDH (BioGRID) [PMID 26816005]; PKM (IntAct/BioGRID) [PMID 26816005]; PPP1CB (IntAct) [PMID 26816005]; PRDX1 (BioGRID) [PMID 26816005]; PRDX2 (BioGRID) [PMID 26816005]; PSMA7 (BioGRID) [PMID 26816005]; RACK1 (IntAct/BioGRID) [PMID 26816005]; RBM24 (BioGRID) [PMID 26816005]; RPL4 (IntAct/BioGRID) [PMID 26816005]; RPS2 (BioGRID) [PMID 26816005]; RPS3 (BioGRID) [PMID 26816005]; RPS4X (BioGRID) [PMID 26816005]; SF1 (BioGRID) [PMID 26816005]; SFPQ (IntAct/BioGRID) [PMID 26816005]; SYNPO2 (IntAct) [PMID 26816005]; TCP1 (IntAct/BioGRID) [PMID 26816005]; TNNC2 (IntAct) [PMID 26816005]; UBC (BioGRID) [PMID 26816005].
DUX4L9 interacts with VDAC2 (IntAct/BioGRID) [PMID 26816005].